transdifferentiation defective
Caenorhabditis elegans, WormBase phenotype annotations

The conversion of one differentiated cell type into another does not occur as it does in control animals. In C. elegans, the Y cell undergoes a dramatic redifferentiation from being a cell in of the rectum to a PDA neuron. This transdifferentiation requires the cell to withdraw from its established position, migrate, and then become a motor neuron.

Identifier: WBPhenotype:0002358
Parent terms: is a neuronal cell fate specification variant

Genes whose perturbation gives this phenotype (3):
- ceh-6 (Homeobox protein ceh-6): (allele) WBPaper00060684
- egl-5 (Homeobox protein egl-5): (allele) WBPaper00037659
- hlh-16 (BHLH domain-containing protein): (allele) WBPaper00037659
